# mitochondrial proton-transporting ATP synthase complex assembly

Organism: Caenorhabditis elegans
Source: Gene Ontology annotations
Aspect: biological process
Evidence codes: IBA biological aspect of ancestor

The aggregation, arrangement and bonding together of a proton-transporting ATP synthase in the mitochondrial inner membrane.

Genes annotated directly (3):
- C29E4.12 (Protein FMC1 homolog): involved in, IBA
- F32D8.5 (Transmembrane protein 70 homolog, mitochondrial): involved in, IBA
- Y116A8C.27 (ATP synthase mitochondrial F1 complex assembly factor 2;DUF3800 domain-containing protein): involved in, IBA

Identifier: GO:0033615
Parent terms: is a mitochondrial respiratory chain complex assembly; is a proton-transporting ATP synthase complex assembly
